# GOBP_LIVER_REGENERATION

Organism: Mus musculus
Source: MSigDB 2026.2.Mm, GO biological process

liver regeneration

Members (37):
- Aurka (aurora kinase A)
- Car3
- Ccnd1 (cyclin D1)
- Cebpb (CCAAT/enhancer binding protein beta)
- Cldn1 (claudin 1)
- Cpt1a (carnitine palmitoyltransferase 1a, liver)
- Csnk2a1 (casein kinase 2, alpha 1 polypeptide)
- Egfr (epidermal growth factor receptor)
- Ezh1 (enhancer of zeste 1 polycomb repressive complex 2 subunit)
- Ezh2 (enhancer of zeste 2 polycomb repressive complex 2 subunit)
- Gfer (growth factor, augmenter of liver regeneration)
- Ggt1 (gamma-glutamyltransferase 1)
- Gli1 (GLI-Kruppel family member GLI1)
- Gli3 (GLI-Kruppel family member GLI3)
- Hmox1 (heme oxygenase 1)
- Ihh (Indian hedgehog)
- Il10 (interleukin 10)
- Il6 (interleukin 6)
- Itpr1 (inositol 1,4,5-trisphosphate receptor 1)
- Pcna (proliferating cell nuclear antigen)
- Pnpt1 (polyribonucleotide nucleotidyltransferase 1)
- Ptch1 (patched 1)
- Rap1a (Rap1a member of RAS oncogene family)
- Reg1 (regenerating islet-derived 1)
- Rpl32 (ribosomal protein L32)
- Rps15 (ribosomal protein S15)
- Serpina10 (serine (or cysteine) peptidase inhibitor, clade A (alpha-1 antiproteinase, antitrypsin), member 10)
- Slc22a4 (solute carrier family 22 (organic cation transporter), member 4)
- Slc22a5 (solute carrier family 22 (organic cation transporter), member 5)
- Slc7a5 (solute carrier family 7 (cationic amino acid transporter, y+ system), member 5)
- Slco1a6 (solute carrier organic anion transporter family, member 1a6)
- Srsf5 (serine and arginine-rich splicing factor 5)
- Sulf2 (sulfatase 2)
- Tat (tyrosine aminotransferase)
- Tgfb1 (transforming growth factor, beta 1)
- Ucp2 (uncoupling protein 2 (mitochondrial, proton carrier))
- Vtn (vitronectin)

Exact source: GO:0097421
